# D-glucuronate transmembrane transporter activity

Organism: Xenopus tropicalis
Source: Gene Ontology annotations
Aspect: molecular function
Evidence codes: IEA electronic annotation

Enables the transfer of D-glucuronate, the D-enantiomer of glucuronate, from one side of a membrane to the other.

Genes annotated directly (1):
- slc17a5 (solute carrier family 17 member 5): enables, IEA

Identifier: GO:0042880
Parent terms: is a glucuronate transmembrane transporter activity
